Disease: 46,XY sex reversal 7
Species: Xenopus tropicalis
Database: Alliance of Genome Resources disease annotations
Description: A 46 XY sex reversal characterized by an XY karyotype, phenotypically female genitalia and failure to develop secondary sexual characteristics at puberty including menstruation that has material basis in homozygous or compound heterozygous mutation in DHH on chromosome 12q13.12.
Identifier: DOID:0111774
Synonyms: DHH-related 46,XY gonadal dysgenesis, complete; DHH-related 46,XY gonadal dysgenesis, complete or partial; DHH-related 46,XY sex reversal, partial or complete; GDXYM; SRXY7; XY gonadal dysgenesis, male limited
Parent terms: is a autosomal recessive disease; is a 46,XY complete gonadal dysgenesis
Evidence codes: IEA electronic annotation

Associated genes (1):
- dhh (desert hedgehog): implicated via orthology, IEA based on DHH (Hsa)
